# intellectual disability-sparse hair-brachydactyly syndrome

Organism: Homo sapiens
Source: GenCC gene-disease validity submissions

Genes (1):
- SMARCA2 (SWI/SNF related BAF chromatin remodeling complex subunit ATPase 2): definitive (autosomal dominant, Ambry Genetics); definitive (autosomal dominant, ClinGen) PMID:8871545 PMID:22366787; strong (autosomal dominant, Labcorp Genetics (formerly Invitae)) PMID:8232556 PMID:8871545; supportive (autosomal dominant, Orphanet) PMID:22366787; 2 more

Identifier: MONDO:0011053
